microRNA set: GO0021522 spinal cord motor neuron differentiation
Species: Homo sapiens
Database: miEAA, miRWalk GO mature

microRNAs (47):
- hsa-let-7a-5p
- hsa-let-7b-5p
- hsa-let-7c-5p
- hsa-let-7d
- hsa-let-7d-5p
- hsa-miR-103a-3p
- hsa-miR-107
- hsa-miR-124-3p
- hsa-miR-125b-5p
- hsa-miR-129-2-3p
- hsa-miR-129-5p
- hsa-miR-130a-3p
- hsa-miR-130b-3p
- hsa-miR-138-5p
- hsa-miR-151a-5p
- hsa-miR-154-5p
- hsa-miR-16-5p
- hsa-miR-17-5p
- hsa-miR-186-5p
- hsa-miR-18a-5p
- hsa-miR-191-5p
- hsa-miR-192-5p
- hsa-miR-193b-3p
- hsa-miR-196a-5p
- hsa-miR-204-5p
- hsa-miR-215-5p
- hsa-miR-218-5p
- hsa-miR-221-3p
- hsa-miR-222-3p
- hsa-miR-26b-5p
- hsa-miR-296-3p
- hsa-miR-29a-3p
- hsa-miR-29c-3p
- hsa-miR-30b-5p
- hsa-miR-30c-5p
- hsa-miR-328-3p
- hsa-miR-335-5p
- hsa-miR-340-5p
- hsa-miR-34a-5p
- hsa-miR-374a-5p
- hsa-miR-425-5p
- hsa-miR-455-3p
- hsa-miR-505-3p
- hsa-miR-519a-3p
- hsa-miR-615-3p
- hsa-miR-9-5p
- hsa-miR-98-5p
